Relations of Homo sapiens CLCN1 in MSigDB transcription factor motif sets, through Pathway Commons

CLCN1 has its expression controlled by ATF2; MEF2A; NFIL3; RELA; TBP; TCF3.